GO term: proteasome regulatory particle binding
Species: Macaca mulatta
Database: Gene Ontology annotations
Description: Binding to a proteasome regulatory particle.
Identifier: GO:1904855
Synonyms: PA700-dependent proteasome activator binding
Parent terms: is a protein-containing complex binding
Aspect: molecular function
Evidence codes: IEA electronic annotation

Genes annotated directly (2):
- UBLCP1 (ubiquitin like domain containing CTD phosphatase 1): enables, IEA
- UBXN1 (UBX domain protein 1): enables, IEA
